endosome to lysosome transport of low-density lipoprotein particle (GO:0090117)
Homo sapiens, miEAA, GO Annotations indirect mature

microRNAs (123):
- hsa-let-7e-5p
- hsa-miR-202-3p
- hsa-miR-6884-5p
- hsa-miR-378h
- hsa-miR-152-3p
- hsa-miR-1273h-5p
- hsa-miR-6785-5p
- hsa-miR-4284
- hsa-miR-124-3p
- hsa-miR-9-5p
- hsa-miR-6745
- hsa-miR-34a-5p
- hsa-miR-3163
- hsa-miR-34c-5p
- hsa-miR-302f
- hsa-miR-7162-3p
- hsa-miR-3120-5p
- hsa-miR-6516-5p
- hsa-miR-890
- hsa-miR-3689e
- hsa-miR-631
- hsa-miR-4745-5p
- hsa-miR-4478
- hsa-miR-539-5p
- hsa-miR-1251-3p
- hsa-miR-155-5p
- hsa-miR-363-5p
- hsa-miR-3619-5p
- hsa-miR-6756-5p
- hsa-miR-485-5p
- hsa-miR-761
- hsa-miR-214-3p
- hsa-miR-4504
- hsa-miR-1304-3p
- hsa-miR-6741-3p
- hsa-miR-16-1-3p
- hsa-miR-3689b-3p
- hsa-miR-223-3p
- hsa-miR-3618
- hsa-miR-6748-5p
- hsa-miR-26b-5p
- hsa-miR-934
- hsa-miR-6127
- hsa-miR-4483
- hsa-let-7f-5p
- hsa-miR-3661
- hsa-miR-149-3p
- hsa-miR-887-5p
- hsa-miR-2276-3p
- hsa-miR-6871-5p
- hsa-miR-3689f
- hsa-miR-378c
- hsa-miR-422a
- hsa-miR-6888-5p
- hsa-let-7a-5p
- hsa-miR-6888-3p
- hsa-let-7d-5p
- hsa-miR-4500
- hsa-miR-622
- hsa-miR-4519
- hsa-miR-4477a
- hsa-miR-6779-5p
- hsa-miR-1293
- hsa-miR-4458
- hsa-miR-4697-3p
- hsa-miR-29b-2-5p
- hsa-miR-4481
- hsa-miR-30c-1-3p
- hsa-miR-1307-3p
- hsa-miR-3689b-5p
- hsa-miR-122-3p
- hsa-miR-148a-3p
- hsa-let-7b-5p
- hsa-miR-665
- hsa-miR-3929
- hsa-let-7c-5p
- hsa-miR-6780a-5p
- hsa-miR-378a-3p
- hsa-miR-3654
- hsa-miR-30b-3p
- hsa-miR-6799-5p
- hsa-miR-449b-5p
- hsa-miR-4714-5p
- hsa-miR-1243
- hsa-miR-148b-3p
- hsa-miR-3529-3p
- hsa-miR-377-5p
- hsa-miR-6086
- hsa-miR-8070
- hsa-miR-1247-3p
- hsa-miR-6766-5p
- hsa-miR-3689c
- hsa-let-7i-5p
- hsa-miR-378i
- hsa-miR-6890-3p
- hsa-miR-603
- hsa-miR-3161
- hsa-miR-3689a-3p
- hsa-miR-378d
- hsa-miR-219b-3p
- hsa-miR-548au-3p
- hsa-miR-549a-3p
- hsa-miR-449a
- hsa-miR-3692-3p
- hsa-miR-3689a-5p
- hsa-miR-7160-5p
- hsa-miR-6788-5p
- hsa-miR-7106-5p
- hsa-miR-4279
- hsa-miR-5589-3p
- hsa-miR-378e
- hsa-miR-659-3p
- hsa-miR-1976
- hsa-miR-4728-5p
- hsa-miR-6883-5p
- hsa-miR-4291
- hsa-miR-455-3p
- hsa-miR-30c-2-3p
- hsa-let-7g-5p
- hsa-miR-378b
- hsa-miR-98-5p
- hsa-miR-4638-5p
- hsa-miR-378f
